dbGaP
Organism: Homo sapiens
Source: Enrichr
Each entry lists genes mapped to variants associated with a trait.

Esophagitis: SNTB1, TSLP, ERICH5, SHROOM3, DSG1, STAT6
Rhinitis, Allergic, Seasonal: DNAH5, TSLP, ENTPD6, ABL2, CLEC16A, EPS15, IL2, GLI3
Suntan: DBNDD1, MC1R, GRM5, SLC45A2, PRDM15, TYR, PPARGC1B
Hodgkin Disease: CAST, IL13, ERAP1, PVT1, GATA3-AS1
Spondylitis, Ankylosing: IL23R, CARD9, ERAP1, KIF21B, MALRD1, CSF2RB, ANTXR2, ANO6
Chemokine CCL2: DLG2, ACKR1, CADM3, FCER1A
Monocyte Chemoattractant Protein-1: CCDC88A, CADM3, FCER1A, RIPK2, GPC5, HIBCH
Optic Disk: ATOH7, RERE, CDKN2B, RFTN1, CHEK2, ARID3A, BCAS3, DCLK1
Eye Color: NPLOC4, HERC2, IRF4, SLC45A2, TTC3, TYR
Melanosis: MC1R, EIF6, IRF4, BNC2, FANCA, TYR
Marijuana Abuse: ANKFN1, CHST11, UCHL5
Colorectal Neoplasms: POU2AF3, LAMA5, CDH1, RHPN2, SMAD7, MYNN
Ovarian Neoplasms: ANKLE1, TIPARP, BABAM1, SKAP1
Intuition: PID1, WWOX, PRKCZ, MAP3K9, HUNK, LYZL4, ZFP90
Response to radiation: WWOX, KDM4C, WDR64, ADARB2, KIAA0319
Face: TIMMDC1, REEP3, JMJD1C, PAX3
Caffeine: CYP1A2, FANCA, CYP1A1, PROX2, BAZ1B
Protein C: PROC, PROCR, EDEM2, BAZ1B
Goiter: FGF7, CAPZB, FAM227B
Supranuclear Palsy, Progressive: MAPT, IRF4, CD8B, SLCO1A2, STX6, EIF2AK3, MOBP
Blood Sedimentation: CR1, TMEM50A, CR1L, MACO1, RSRP1
